# hypercholesterolemia

Organism: Homo sapiens
Source: Harmonizome dataset GeneRIF Biological Term Annotations
Set type: biological term
Association: gene-biological term associations from literature-supported statements describing functions of genes
Measurement: association by literature curation

An increased concentration of cholesterol in the blood. (Human Phenotype Ontology, HP_0003124)

Genes (94):
- ABCA1 (ATP binding cassette subfamily A member 1)
- ABCG2 (ATP binding cassette subfamily G member 2 (JR blood group))
- ABCG5 (ATP binding cassette subfamily G member 5)
- ABCG8 (ATP binding cassette subfamily G member 8)
- ACE (angiotensin I converting enzyme)
- ADIPOQ (adiponectin, C1Q and collagen domain containing)
- AGT (angiotensinogen)
- AGTR1 (angiotensin II receptor type 1)
- ALB (albumin)
- ALOX5AP (arachidonate 5-lipoxygenase activating protein)
- ANGPTL3 (angiopoietin like 3)
- ANXA2 (annexin A2)
- AP2B1 (adaptor related protein complex 2 subunit beta 1)
- APLN (apelin)
- APOA1 (apolipoprotein A1)
- APOA5 (apolipoprotein A5)
- APOB (apolipoprotein B)
- APOBR (apolipoprotein B receptor)
- APOE (apolipoprotein E)
- ARG2 (arginase 2)
- ATP5F1B (ATP synthase F1 subunit beta)
- CBS (cystathionine beta-synthase)
- CETP (cholesteryl ester transfer protein)
- CLU (clusterin)
- COQ10A (coenzyme Q10A)
- CRABP2 (cellular retinoic acid binding protein 2)
- CRP (C-reactive protein)
- CXCL5 (C-X-C motif chemokine ligand 5)
- CXCL8 (C-X-C motif chemokine ligand 8)
- CYBA (cytochrome b-245 alpha chain)
- CYBB (cytochrome b-245 beta chain)
- DAB2 (DAB adaptor protein 2)
- EDN1 (endothelin 1)
- EGFR (epidermal growth factor receptor)
- ESR1 (estrogen receptor 1)
- ESR2 (estrogen receptor 2)
- F2 (coagulation factor II, thrombin)
- F3 (coagulation factor III, tissue factor)
- F7 (coagulation factor VII)
- FDFT1 (farnesyl-diphosphate farnesyltransferase 1)
- FGG (fibrinogen gamma chain)
- GP1BA (glycoprotein Ib platelet subunit alpha)
- HMGCR (3-hydroxy-3-methylglutaryl-CoA reductase)
- HMOX1 (heme oxygenase 1)
- IL10 (interleukin 10)
- IL18 (interleukin 18)
- INS (insulin)
- ITGAM (integrin subunit alpha M)
- ITGB2 (integrin subunit beta 2)
- LDLR (low density lipoprotein receptor)
- LDLRAP1 (low density lipoprotein receptor adaptor protein 1)
- LEP (leptin)
- LEPR (leptin receptor)
- LIPA (lipase A, lysosomal acid type)
- LIPC (lipase C, hepatic type)
- LPA (lipoprotein(a))
- LPL (lipoprotein lipase)
- LRP1 (LDL receptor related protein 1)
- MMP9 (matrix metallopeptidase 9)
- MPO (myeloperoxidase)
- MT-TI (mitochondrially encoded tRNA isoleucine)
- MTHFR (methylenetetrahydrofolate reductase)
- MYLIP (myosin regulatory light chain interacting protein)
- NOS3 (nitric oxide synthase 3)
- NOX1 (NADPH oxidase 1)
- NPC1L1 (NPC1 like intracellular cholesterol transporter 1)
- NPPA (natriuretic peptide A)
- OLR1 (oxidized low density lipoprotein receptor 1)
- PCSK9 (proprotein convertase subtilisin/kexin type 9)
- PLA2G2A (phospholipase A2 group IIA)
- PLA2G7 (phospholipase A2 group VII)
- PON1 (paraoxonase 1)
- PPARG (peroxisome proliferator activated receptor gamma)
- PPP1R17 (protein phosphatase 1 regulatory subunit 17)
- PSMD9 (proteasome 26S subunit, non-ATPase 9)
- PTX3 (pentraxin 3)
- RBP4 (retinol binding protein 4)
- SCARB1 (scavenger receptor class B member 1)
- SELE (selectin E)
- SELP (selectin P)
- SHC1 (SHC adaptor protein 1)
- SLC25A13 (solute carrier family 25 member 13)
- SOD1 (superoxide dismutase 1)
- SOD2 (superoxide dismutase 2)
- SORT1 (sortilin 1)
- SREBF1 (sterol regulatory element binding transcription factor 1)
- SREBF2 (sterol regulatory element binding transcription factor 2)
- STAP1 (signal transducing adaptor family member 1)
- TGFB1 (transforming growth factor beta 1)
- TIMP1 (TIMP metallopeptidase inhibitor 1)
- TNF (tumor necrosis factor)
- TRIB1 (tribbles pseudokinase 1)
- VEGFA (vascular endothelial growth factor A)
- VWF (von Willebrand factor)
